Gene set: Neuroectodermal Tumors
Species: Homo sapiens
Database: Enrichr library DisGeNET
Set type: genes associated with a disease
Resource: https://www.disgenet.org

Genes (33):
IFNG, TNFSF10, E2F1, REG1A, AMACR, LINC01194, AIM2, FLT3, CASP8, ASPH, EGFR, CD276, MYC, SMARCB1, XRCC5, OLIG2, IGF2, MIA, MET, ASCL1, TP53, PAX3, PTPRF, PTPRU, NF1,
IGF1, HGF, REN, FAS, SLC25A3, CD82, IL6, HRAS
